Organism: Homo sapiens
Source: Harmonizome dataset TargetScan Predicted Conserved microRNA Targets
Set type: microRNA
Association: target gene-microRNA associations predicted using conserved miRNA seed sequences
Measurement: association by computational motif search

Genes (146):
LHX2 VTI1A SASH1 C11orf87 CELF3 ZNF106 ZIC4 PPARGC1B SDC3 MCOLN3 RBM15 DELEC1 ACVR2B PCNX1 CELSR2 EWSR1 ARHGEF33 PEX2 RBFOX2 TRAF3 AGBL5 DONSON NRG3 USP34 ZNF521
FBXW7 SENP6 ID1 ANKRD17 SLC43A1 TENM1 ABR BLTP3A ATP8B2 PIGX CCL16 STK38L RAP2C NEMF ZCCHC13 FBXL16 DCAF5 ZIC2 VGF GSPT1 MIEF1 SLC8A1 UBN2 SHOX2 AEBP2
KLRG1 KCMF1 COG5 GABARAP KMT5A EID1 ZNF618 SRSF10 IGFBP5 TLK2 NDRG4 SLC22A23 UBE4A TRPM7 CDIN1 PSTPIP2 RBM7 MLX EIF4EBP1 HYCC2 CNBP KDM6B HAS3 IPO7 TNKS
NRXN2 FXR1 ARHGAP24 GDI1 GTPBP2 PRDM13 MRPS14 SMG1 RNF149 VSTM4 GLP1R SETD1B C3orf70 PARVA FHIP2B KDM5C NCALD LARP1 MEN1 POU2F2 SMCHD1 CREBBP AKAP6 XPO4 VDR
EEF1A2 FZD4 IGDCC3 FZD7 CPEB2 TMEM221 KL RAB33B ALG9 ACACA NEUROD2 ABHD5 CHURC1 POMT2 FAIM2 DNAJC15 CA12 HMG20A ZNF740 NEMP1 RNF24 RETREG2 NPNT SRCIN1 NUAK1
DICER1 RIMKLA ATP2B2 GFRA1 GIGYF2 FAM168B GREM1 SPN IRF2BP2 CAMK2D SLC11A2 DNAJC21 ATP1B4 TPM3 CBX5 TMEM242 PLEKHM3 KCNN3 SH3PXD2A NUDCD3 TNFSF15

Set: hsa-miR-1238
microRNA 1238. microRNAs (miRNAs) are short (20-24 nt) non-coding RNAs that are involved in post-transcriptional regulation of gene expression in multicellular organisms by affecting both the stability and translation of mRNAs. miRNAs are transcribed by RNA polymerase II as part of capped and polyadenylated primary transcripts (pri-miRNAs) that can be either protein-coding or non-coding. The primary transcript is cleaved by the Drosha ribonuclease III enzyme to produce an approximately 70-nt stem-loop precursor miRNA (pre-miRNA), which is further cleaved by the cytoplasmic Dicer ribonuclease to generate the mature miRNA and antisense miRNA star (miRNA*) products. The mature miRNA is incorporated into a RNA-induced silencing complex (RISC), which recognizes target mRNAs through imperfect base pairing with the miRNA and most commonly results in translational inhibition or destabilization of the target mRNA. The RefSeq represents the predicted microRNA stem-loop. [provided by RefSeq, Sep 2009] (NCBI Entrez Gene Database, 100302226)
Link: http://www.targetscan.org/cgi-bin/targetscan/vert_70/targetscan.cgi?mirg=hsa-miR-1238
